Organism: Homo sapiens
Source: Probes & Drugs

Targets (4):
- HSD17B10 (hydroxysteroid 17-beta dehydrogenase 10): biochemical pActivity 4.4
- TGR: biochemical pActivity 4.3
- KDM4E (lysine demethylase 4E): biochemical pActivity 4.6
- AMPC: biochemical pActivity 5.3

Compound: WAY-324806
